Organism: Rattus norvegicus
Source: Alliance of Genome Resources disease annotations
Evidence codes: IEA electronic annotation

Associated genes (12):
- Akp3 (alkaline phosphatase 3, intestine, not Mn requiring): implicated via orthology, IEA based on PHO8 (Sce)
- Alpi (alkaline phosphatase, intestinal): implicated via orthology, IEA based on PHO8 (Sce)
- Alpl (alkaline phosphatase, biomineralization associated): implicated via orthology, IEA based on PHO8 (Sce)
- Alpp (alkaline phosphatase, placental): implicated via orthology, IEA based on PHO8 (Sce)
- Ext1 (exostosin glycosyltransferase 1): implicated via orthology, IEA based on ttv (Dme)
- Extl1 (exostosin-like glycosyltransferase 1): implicated via orthology, IEA based on ttv (Dme)
- Ndst1 (N-deacetylase and N-sulfotransferase 1): implicated via orthology, IEA based on sfl (Dme)
- Ndst2 (N-deacetylase and N-sulfotransferase 2): implicated via orthology, IEA based on sfl (Dme)
- Ndst3 (N-deacetylase and N-sulfotransferase 3): implicated via orthology, IEA based on sfl (Dme)
- Ndst4 (N-deacetylase and N-sulfotransferase 4): implicated via orthology, IEA based on sfl (Dme)
- Snrpa (small nuclear ribonucleoprotein polypeptide A): implicated via orthology, IEA based on snf (Dme)
- Snrpb2 (small nuclear ribonucleoprotein polypeptide B2): implicated via orthology, IEA based on snf (Dme)

Further genes annotated to more specific terms (75):
Afp, Amhr2, Ang, Ang2, Bax, Bax-ps2, Braf, Ccna2, Ccnd2, Cdkn2a, Cdkn2b, Cga, Chek2, Ctnnb1, Dicer1, Dnaaf1, Dnd1, Eftud2, Fas, Faslg, Fgf8, Fgfr2, Fhit, Foxo3, Gpc3,
H19, Hmbs, Hras, Hrasl1, Igf2, Inha, Insr, Jup, Kcne1, Kcnq1, Khdc3, Kiss1, Kit, Kras, Mei1, Mgp, Mlh1, Mmp2, Msh2, Nlrp2, Nme1, Nme2, Nme2-ps1, Pcna, Pdgfb,
Pdgfra, Pdgfrb, Pdpn, Pgm1, Pgm3, Pitx2, Plaat3, Pou5f1, Prmt5, Rb1, Sall4, Slc22a18, Smad2, Smad4, Smarcb1, St14, Tert, Timp3, Top6bl, Tspy1, Tymp, Vegfa, Wnt2b, Xrcc1, Zfp354a

Disease: germ cell cancer
A cell type cancer that has material basis in abnormally proliferating cells derives from germ cells.
Identifier: DOID:2994
Synonyms: germ cell cancers; malignant tumor of the germ cell
Parent terms: is a cell type cancer; is a Gonadal Tissue Neoplasms
Child terms with annotated genes: endodermal sinus tumor (5); ovarian germ cell cancer (1); germ cell and embryonal cancer (43); germinoma (40); mixed germ cell cancer (2); seminoma (33); testicular germ cell cancer (1); embryonal cancer (13)
